microRNA set: Klrd1
Species: Mus musculus
Database: miEAA, NPInter mature

microRNAs (9):
mmu-miR-142a-3p, mmu-miR-1897-3p, mmu-miR-1903, mmu-miR-216b-5p, mmu-miR-22-3p, mmu-miR-466l-3p, mmu-miR-664-3p, mmu-miR-695, mmu-miR-9-3p
